# CPNE7

Organism: Homo sapiens
Source: Harmonizome dataset Pathway Commons Protein-Protein Interactions
Set type: interacting protein
Association: protein-protein associations from low-throughput or high-throughput protein-protein interaction data
Measurement: association by data aggregation

copine VII. This gene encodes a member of the copine family, which is composed of calcium-dependent membrane-binding proteins. The gene product contains two N-terminal C2 domains and one von Willebrand factor A domain. The encoded protein may be involved in membrane trafficking. Two alternatively spliced transcript variants encoding different isoforms have been found for this gene. [provided by RefSeq, Nov 2008] (NCBI Entrez Gene Database, 27132)

Genes (51):
- AGL (amylo-alpha-1,6-glucosidase and 4-alpha-glucanotransferase)
- ARG1 (arginase 1)
- AZGP1 (alpha-2-glycoprotein 1, zinc-binding)
- BECN1 (beclin 1)
- BLMH (bleomycin hydrolase)
- CALCOCO2 (calcium binding and coiled-coil domain 2)
- CAND1 (cullin associated and neddylation dissociated 1)
- CASP14 (caspase 14)
- CAT (catalase)
- CEP250 (centrosomal protein 250)
- CEP57 (centrosomal protein 57)
- CLPB (ClpB family mitochondrial disaggregase)
- COPS5 (COP9 signalosome subunit 5)
- CSNK2B (casein kinase 2 beta)
- CSTA (cystatin A)
- CUL3 (cullin 3)
- DSG1 (desmoglein 1)
- EIF3B (eukaryotic translation initiation factor 3 subunit B)
- FLNC (filamin C)
- HCFC1 (host cell factor C1)
- IQGAP2 (IQ motif containing GTPase activating protein 2)
- KRT77 (keratin 77)
- MSH2 (mutS homolog 2)
- OTUB1 (OTU deubiquitinase, ubiquitin aldehyde binding 1)
- PIK3C3 (phosphatidylinositol 3-kinase catalytic subunit type 3)
- PIK3R4 (phosphoinositide-3-kinase regulatory subunit 4)
- PPP2R1B (protein phosphatase 2 scaffold subunit Abeta)
- PSMA6 (proteasome 20S subunit alpha 6)
- PTPRA (protein tyrosine phosphatase receptor type A)
- PURB (purine rich element binding protein B)
- RAD50 (RAD50 double strand break repair protein)
- RPF2 (ribosome production factor 2 homolog)
- RPL26 (ribosomal protein L26)
- RPS27L (ribosomal protein S27 like)
- RUBCN (rubicon autophagy regulator)
- RUBCNL (rubicon like autophagy enhancer)
- STAMBP (STAM binding protein)
- TGFBRAP1 (transforming growth factor beta receptor associated protein 1)
- TGM3 (transglutaminase 3)
- TP53 (tumor protein p53)
- TUBAL3 (tubulin alpha like 3)
- TUBGCP3 (tubulin gamma complex component 3)
- UBC (ubiquitin C)
- UBE2D2 (ubiquitin conjugating enzyme E2 D2)
- UBE2N (ubiquitin conjugating enzyme E2 N)
- USP53 (ubiquitin specific peptidase 53)
- UVRAG (UV radiation resistance associated)
- VPS18 (VPS18 core subunit of CORVET and HOPS complexes)
- VPS33A (VPS33A core subunit of CORVET and HOPS complexes)
- YAE1 (YAE1 maturation factor of ABCE1)
- ZNF768 (zinc finger protein 768)

Link: http://www.ncbi.nlm.nih.gov/gene/27132
